autoimmunity
Homo sapiens, Harmonizome dataset GeneRIF Biological Term Annotations

Set type: biological term
Association: gene-biological term associations from literature-supported statements describing functions of genes
Measurement: association by literature curation

Genes (216):
MAP3K7, KRAS, PTPRC, WAS, FCRL3, GAD1, TNFSF13B, ADA, PDCD1, CD274, FCGRT, SIAE, LILRB4, MIR155, IDO1, STAT3, ACP5, STAT6, PTX3, AQP4, LYN, MYO9B, TNF, FCGR3B, C4A,
PRF1, GZMB, HNF1A, CD1D, RO60, ZAP70, HARS1, AGRN, CIITA, CERT1, BPIFB1, UBASH3A, FLG, DNASE1, HAVCR2, ICOS, CD86, PLD4, NT5E, NR1H3, CD22, ATP4A, AHR, PDIA2, HLA-B,
IRF5, CASR, TPO, CRP, CGA, GADD45A, HRH2, CXCL13, HLA-DRB5, IL2RA, CAMP, PTPN22, FASLG, CSF2, TLR3, CACNA1H, CXCL1, HLA-DRB1, VEGFA, STAT4, IL17A, CNR2, IL15, TSLP, C4B,
DSC3, SLC30A8, HLA-A, CHRNA3, TNFRSF17, PPARG, PTPN6, PGM3, TNFRSF4, IL1B, KCNA6, LTF, INS, ARR3, CXCL10, TSHB, ESR1, CLEC16A, IL23R, PECAM1, STAT5A, LRBA, KCNA1, UNC93B1, GAD2,
APOA1, ADIPOQ, CD200, HSP90AB1, REG1A, CXCR5, IL12A, HDAC9, IFNA1, IRAK4, RORC, IL10, SERPINB3, CR2, CSN1S1, TNFRSF13B, INSR, RAG1, IL7, TNFRSF1B, H2BC21, FCGR2B, CD40, CFLAR, AIRE,
TNIP1, MIR17, RFX1, CALR, HLA-DRA, GPI, HLA-DRB3, HLA-DOA, CD28, TIMD4, CD3G, ENO1, SEMA3A, TPP2, CBLB, ADRB1, TP53, TGFBR2, MPO, FCGR2A, IL7R, MICA, IL6, SNCA, MYD88,
TRA, IFIH1, C1QA, TNFAIP3, SNRNP70, CD24, TRAC, VDR, HSPD1, CA2, TXLNA, HAVCR1, IGAD1, TGFB1, MOG, TSHR, LGALS8, UBE2L3, FOXP3, GIMAP5, COL4A3, BAG6, KCNA2, IL2, MTOR,
RXRA, ENTPD1, TRIM21, TNFSF13, IL27, LEP, APCS, CFB, PDHA1, PRKCD, TNFSF10, SLC11A1, TG, CTLA4, MS4A1, XRCC6, CD80, CXCL8, PADI4, PRL, HSP90B1, CEACAM1, CXCL12, NEWENTRY, FCN3,
IFIT3, CD40LG, IL23A, ADAMTS13, BANK1, KIR2DS1, MIR326, HLA-DQA1, SSB, TLR9, IGF1R, IFNB1, RUNX1, PTPN11, FGF21, HLA-DMB
